# S-methyl-5-thioadenosine phosphorylase activity

Organism: Candida albicans SC5314
Source: Gene Ontology annotations
Aspect: molecular function
Evidence codes: IBA biological aspect of ancestor

Catalysis of the reaction: 5'-methylthioadenosine + phosphate = adenine + 5-methylthio-D-ribose 1-phosphate.

Genes annotated directly (1):
- MEU1 (S-methyl-5-thioadenosine phosphorylase): enables, IBA

Identifier: GO:0017061
Synonyms: 5'-methylthioadenosine phosphorylase activity
Parent terms: is a purine-nucleoside phosphorylase activity
